Disease: iminoglycinuria
Species: Homo sapiens
Database: Alliance of Genome Resources disease annotations
Description: A renal tubular transport disease characterized by impaired renal tube reabsorption of proline, hydroxyproline and glycine and elevated urine levels of the imino acids and glycine that has material basis in homozygous mutation in SLC36A2 on chromosome 5q33.1 combined with either heterozygous mutation in SLC6A20 gene on chromosome 3p21.31 or homozygous mutation in SLC6A19 on chromosome 5p15.33.
Identifier: DOID:0112265
Parent terms: is a digenic disease; is a renal tubular transport disease
Evidence codes: IAGP association of genotype and phenotype

Associated genes (1):
- SLC36A2 (solute carrier family 36 member 2): implicated, IAGP
